Organism: Homo sapiens
Source: DSigDB
Evidence: text mining of abstracts

Genes named with it (1):
- CNDP1 (carnosine dipeptidase 1): PMID 24137022, 21262300, 21833769, 21833769, 24566305, 20971102

Compound: ANSERINE
